# Triangular nucleus of septum

Organism: Mus musculus (genes given as human orthologs)
Source: Harmonizome dataset Allen Brain Atlas Adult Mouse Brain Tissue Gene Expression Profiles
Set type: tissue
Association: gene-tissue associations by differential expression of gene across tissues
Measurement: gene expression by in situ hybridization

High expression (810):
CYTH2, IGDCC3, ZNF205, CARF, RNFT1, IDH2, USP18, POSTN, CHRNA9, SMURF2, SAXO4, LZTS1, MET, XPR1, RAVER1, PARP4, SRD5A2, SMIM5, CCR10, RERG, FGFBP1, EPHA3, CFAP95, CTPS1, TPRKB,
C5, TSPAN4, TEX10, MAK, P2RX1, XKR9, GRK5, NAB1, AK7, PPT1, GRTP1, HEY1, ID4, SPATA18, CIB1, PRKG2, FAM216B, GALNT2, EPHX2, RAPGEF3, TMEM212, ASCL1, EEIG1, UTS2, C17orf75,
NMRAL1, SLC10A2, CUZD1, ARHGEF40, NSUN7, MAN1A1, BAHCC1, PUS10, RIPOR2, MVB12B, SREBF1, FANCI, CNMD, RIBC2, PLD5, ODF1, FBXL13, SYNJ2BP, KLHL38, GSTM2, CCDC177, LRRC36, CSNK1G1, ADGRD1, PALMD,
NTF3, ZNF595, TRPC4, MLF1, NLRC5, SEMA5A, CLIC4, ING2, FZD7, CRHR2, ZDHHC7, ECI1, TTC21A, LPAR1, PIDD1, THBS2, CACNG5, UHRF2, PGAP1, INSRR, EFNA4, C1orf115, OPALIN, TEKT1, MAP3K19,
TSKU, NECAB1, HTR2B, NRP2, SLC2A1, CFAP44, IL10RA, TSNAXIP1, DDX50, TAP2, KIAA0753, KCNMB1, GLP1R, ANKRD17, C20orf96, TREM2, JAM3, NAAA, AMD1, PTPN2, MUSK, DNAH2, MORC1, WWC1, FUT7,
SERPINI2, PLCE1, ADAM12, GSTK1, GANAB, CHD1, SERINC5, KCTD12, EFS, CSRNP3, DEF8, MNX1, OR52H1, NXPH1, EOMES, CRB1, HSH2D, FAM53C, TTLL8, CLEC18B, KCNK15, PDE3A, TMEM67, MZF1, LPAR6,
OOSP2, VSIR, HEXD, ATXN1, GALNT16, SSH1, HUNK, SOX2, CCDC146, TRAF3IP2, CFAP100, RHPN1, UGT8, PGLS, SLC75A1, GPX2, DNAAF3, NECAB2, ETFA, DOCK7, COL9A1, DLG3, GPR153, TGFB2, PDLIM7,
PTPDC1, RALGDS, TBL3, EBF3, NEURL2, PNP, UQCC6, FLCN, SYT7, FRMPD4, MAGEL2, FOXJ2, GLB1L2, CDH26, ZNF521, DPP7, TMED7, FAM185A, EZR, APOLD1, GABRA2, CCDC78, RNF145, EPB41L4A, MYO10,
ITGB2, MAPK15, XPO1, TMEM131L, CACNA2D2, VWDE, GJA1, CFAP141, CEP128, LSAMP, DALRD3, CFAP65, DNAI4, ZIC5, RASAL2, MYCBPAP, GABRG3, LATS2, ANKFN1, FOXJ1, CDH11, ANO1, LRRC18, ENO4, KIF9,
ANKRD29, PTPN13, PPP1R14C, KHDRBS1, MRTFA, NUDT2, SCARF1, AADACL4, TM4SF20, AKAP7, DYNLT4, GDF5, IL15RA, SMYD1, TEKT3, DRC9, ADH1C, SYT14, SHISA6, CXCR4, ADAMTS20, OPHN1, KCTD6, FSCN3, SSPN,
CDHR4, GNG5, TYSND1, CD9, CIB4, UBXN10, RALYL, GOT1L1, GRIN2D, STAG2, PABPN1, FANK1, P2RY1, SPAG7, PNMA5, TNFSF15, SULT2B1, PTPN11, ACACB, F5, DNAH7, ARL4D, LRATD1, EFCAB6, MYO5B,
LCA5, NALCN, CACNA1G, SNX24, RAD9B, CHST2, ARVCF, TRARG1, EDN1, CACNA2D4, C3, U2SURP, RELCH, TSPAN33, ZFYVE26, TWF1, PALM2AKAP2, SPAG16, CES4A, FAM151B, GJD4, CAPSL, VIT, CACNA1S, SPATA7,
MON1B, CPSF6, SORCS1, FXR2, SMARCA4, DENND6A, TTC12, POLK, DNAH12, SAR1A, DAPK1, HNRNPR, SPEF1, NHS, SDC3, CXCL6, DDR1, TBXT, ANO2, VAV2, TG, TRIM33, LRRC46, UFL1, ASCC3,
PRKCA, EPGN, LRRFIP1, RAB33B, NLGN1, OLIG1, AASS, CLEC4A, BFSP2, GPR17, CRYL1, DRC11, TMEM33, VEZF1, GP9, CERS4, SNAI3, CSF1, MR1, OTOP1, CNOT2, FGFRL1, MAT2A, CFAP91, CYC1,
GYPC, CD38, ARID3B, COQ4, DRC1, TCEAL6, LIAT1, FADS2, SNX10, FAM149A, CFAP43, CNTRL, FBRSL1, PRLR, SOCS3, TCF12, SP8, CALML5, F13A1, IL18RAP, DYNLRB2, GOLGA7, HACL2, OOEP, LIMD1,
CFAP126, AXDND1, CDH5, MGMT, SFT2D1, KCNG3, CLIC3, NFKBIL1, USP19, TXNIP, CA9, MIA, SYT10, TASOR, TAAR9, TINAG, AVPR1A, TAF4B, HDX, NKAIN4, CCDC157, DIAPH1, MCUB, FAM193A, PDE9A,
UBXN11, EGR4, SYT6, CFAP206, CCDC187, KCNK7, GNAI3, IFRD1, LAMA3, CMTM7, ARRDC3, PLA2G4F, POLE4, MYD88, ECRG4, ARPC5, ERICH6B, CSRP1, DENND1B, AGL, CD82, GPX5, ACAA2, C1QTNF3, PBXIP1,
DGKG, PLOD1, SH3BP4, UCHL3, MRPS11, CCL17, CPSF4, RHAG, WDR11, SPAG8, POLR1F, GLB1L3, MROH7, CHST10, SIRPB1, AGBL2, LPO, ZNF644, VPREB3, MNMIP1, SULF2, C1orf54, MYO9A, CENPN, KMT5B,
CFAP69, SNTG1, SLC28A3, CLEC7A, GP6, TRMT1, CD93, ATAD5, OR4E2, MPLKIP, AK9, WDR43, ECHDC1, ANKRD39, TMT1A, SLC32A1, NME8, KLF13, COL18A1, NDP, CFAP20, COL9A3, ATOSB, OR51I2, ENKUR,
SPTLC2, CD177, TTC5, PITPNM3, FRMD8, EML3, SLC44A2, PDGFRA, GNAI1, PTGER2, DENND4C, ANTXR1, PLTP, ENDOG, TMPRSS6, KRTDAP, LAMC3, MMGT1, PISD, FZD4, DDR2, MEIOC, DPP3, GNB4, FBXW4,
AKNA, FAM229B, ARHGAP39, TRAF1, SAXO2, FNDC3B, OPRM1, SPG21, PTCHD1, LSM10, MEIG1, SS18, LUC7L2, IP6K2, GNA14, SRSF9, C2orf69, DDAH1, TSPAN15, IBSP, GLRA2, P4HB, CFAP54, HACL1, ASPA,
AQP2, CASP2, PRKCSH, GK, TBK1, FNDC11, RDH10, GLI2, ODAD1, LRRK2, TRPM3, FAM20A, ELFN1, ENTPD5, GRPEL2, NEU3, EPB41L2, FERMT2, GABBR1, GRIP1, CLDN1, EBF2, GRAMD2B, DTX3, ADRA2A,
PCP4, MATN2, TRHDE, TSGA13, ZFHX3, RNASE4, ANKUB1, APOF, VPS4B, JPH2, SLC44A1, MARVELD1, ALDH4A1, AGPAT4, WRAP53, B2M, GTF3C2, TAFA5, TFE3, CLIC6, PPP1R10, TEX9, WDR26, CHUK, FOXF1,
FOLR1, BABAM2, CASD1, CFAP161, DLC1, ITGA6, FXYD1, SEZ6L, SLC17A9, RAC1, DSG2, DPYD, CIITA, CLDN9, SLC1A5, SCARB2, HENMT1, MC3R, CCDC80, ARMC2, MARCHF6, PTPRG, ZIC2, ZNF423, RSPH14,
LOC100652824, PALM3, INPP4B, RYR3, CTDP1, SNAPC4, SLC16A13, VIM, AGO2, FBXO5, SPTSSB, HTR2C, MFAP3, DDX51, SHOC1, COL1A2, DISP3, OR4C45, RRM2, RNF215, SYNPO2L, ELOF1, GBX2, PIP5K1B, ZMYM2,
GFRA2, MOB3B, GPKOW, ELAVL3, SULT1C2, PGPEP1L, SELENBP1, EEF2KMT, SLC35F1, IFNE, TRIB1, NTRK2, RBM45, SNX33, PNRC2, DDO, EPS8L2, CAB39L, GPALPP1, PTN, GPX1, TRAPPC14, CPA6, NUDT15, KMT2B,
HMGN1, CCDC180, RNF25, KLHDC7A, CEMIP2, ADAMTS8, HSD17B12, TCN2, HDGFL3, C16orf54, GSX1, SPRED3, ABCG8, LEP, ADHFE1, TGFB1I1, RGS2, TCP11L2, PPDPF, SMPDL3A, SLC8A1, HSPG2, CDC42BPG, DPEP1, SPATA24,
PARD6G, GABRG1, HTR1A, PHACTR2, AGGF1, OR52I2, CHD1L, LRRC43, MICALL1, TBL1X, MOSPD2, RASSF9, CFAP58, PNISR, SLC17A6, CPNE8, SKIDA1, HUS1B, GABPA, ADAM29, PIM2, PRXL2A, RNF152, GPR176, CDH17,
ATP6V1C1, CEP70, CDHR1, FGF3, ETFBKMT, PTPRS, ST8SIA6, E2F5, MRC1, PDLIM4, TRIM56, FAM161A, IL4R, PMVK, SRPK2, ATP11A, NEURL1, SMNDC1, SNTB1, MAP3K1, AP2A1, DNAH14, GYS2, REG4, RAB44,
AMBP, GPX8, DOCK10, CLDN5, ALPL, REV3L, RAB31, GABRB3, WDR38, RNF122, TXNDC2, GAB1, DOP1A, HDAC9, GOLM2, HOMER2, UTP18, DLX6, CA14, RAB3B, TTLL6, KIRREL3, QPCTL, ARHGEF28, WNT11,
SAMD3, CXCL12, ZIC1, WDR91, FMNL3, NDST1, ADGRF4, SPNS2, PPWD1, SORBS3, MAP3K21, ZNF608, C10orf53, VAX1, HMMR, DXO, MYLK, UBE2D2, NID2, TRAM1L1, ZNRF4, MID2, TRPC7, MAU2, INPPL1,
MYRF, GPR155, IQUB, FAM76B, EMX2, NDNF, ATXN7L3B, COL23A1, SCNN1A, SPATA22, SERPINA11, C1D, SLC41A3, GPR88, PCSK2, DNAH6, PARP10, C1GALT1C1, SOAT1, GALNT14, DYNC2LI1, CAPG, MAPKBP1, KRT18, GNAL,
SNAPC3, UNC5B, TYMP, COTL1, SNX5, SLC22A2, TMEM237, MRPL41, CLSTN2, RAPH1

Low expression (763):
EVPL, TASL, LYSMD2, SFMBT2, MOB1B, OBSCN, SWSAP1, GINS4, CCDC186, SPMIP3, RGS19, SMCR8, SKAP2, FUT1, YPEL5, CHRNA7, ZNF217, NCK1, BBLN, GATAD2A, UTS2R, HMOX2, SLC38A9, MS4A5, BFAR,
TGFBRAP1, MAD2L1, COMMD2, OR4B1, LKAAEAR1, HOGA1, ACP3, UBAC1, CRLF1, GPR61, RIGI, UBL4A, COPS9, PGBD1, CPN2, TP63, ZNF354C, ROBO2, AOAH, DEF6, TTC24, ZFAND1, HOXC13, GPR157, CCDC8,
C16orf86, ARSA, SCGB1A1, MST1R, NAA60, MTF1, ZNF606, ICA1, GPR119, POMT1, MELK, TXNL4B, ZBP1, ROMO1, BRICD5, TMEM230, SPIRE2, TMPRSS5, FAM168B, STX1B, REN, TEX12, ADGRG2, SEPTIN9, PTP4A2,
NAA10, OR52L1, SLC39A8, KCNA3, WASHC4, AP4E1, CIAPIN1, VAC14, TCFL5, ANKIB1, UBR4, RTN2, SAMD4A, ABHD16A, RGP1, SHPK, KRT4, PRMT7, STK35, NDUFA8, ZNF638, HORMAD2, DCPS, ZFAND4, MAB21L3,
HTR7, ZNF106, RND1, HSPB2, SLC2A3, EPHA2, GHSR, FABP1, REEP6, TAS2R39, SEC23A, MPO, TFAP2B, SLC27A5, LIN28A, MYPN, SVOPL, TMEM139, MRPL51, NEUROD1, SSTR3, ANKS6, TTI2, MBNL3, UAP1,
ITGB3BP, BLNK, RNF112, MRPS25, GRIPAP1, SNAP23, KASH5, TEX2, MRGPRX1, ASGR1, HPS6, MCC, STUB1, PIN4, AIMP1, LAMTOR4, UCK2, KCNC4, SYN3, RBKS, GDF7, CSRNP1, LGALS4, WARS2, TGM6,
NUFIP2, ADAM2, NAPSA, MARCHF2, SLC24A2, PRRG2, TTC4, GPR174, TNK2, ESPNL, PRELID3A, CHODL, LRRC75B, HOXD4, CCDC63, HAUS7, FAAP24, SPP2, FNDC4, HSD17B1, RARA, PLGRKT, MAST4, GALNT11, BPIFB1,
GUCA2A, CSNK2B, CTRB2, EPM2A, CIAO3, NUTF2, PYCR1, NUMA1, KIF26B, USH2A, HYAL2, DIPK1A, ADGRG3, ANAPC11, COXFA4L3, IGHMBP2, DMGDH, MMS22L, LNX1, CAD, SLC26A6, RAP1GAP2, PI15, YJU2B, ACSL6,
S1PR2, NUP210L, DFFA, IDI1, UBLCP1, APOB, OR10S1, RPL27, PHF24, HDHD2, ZBTB18, CDCP1, STXBP1, TNMD, CNDP2, SZT2, GNG3, POFUT1, UBASH3B, KBTBD3, SPZ1, MOAP1, SLITRK5, ABCB9, CDC6,
TCERG1, TOR1B, INVS, ABLIM2, ECSIT, EI24, LPIN3, TIMM10B, NOP53, SCARF2, ZZEF1, MGST3, SLC16A12, NUDT11, RFX7, TXNRD3, ACAP1, FBXO31, NUDT9, GLS2, LSM4, WDR18, SSBP2, POMK, MLXIP,
TRNAU1AP, REEP1, RNASE10, VAMP1, ACTL7A, RBM46, IL2RG, GAB2, ECM1, BATF2, WDR76, H2BC7, TRA2A, GTF2F2, STAMBPL1, LYPD6B, HSPBAP1, TBXAS1, SPTY2D1, EXTL3, PRSS46P, NDUFAF2, ST8SIA5, MRPL22, CRIPT,
PABPC4, SPMIP5, COX6B2, NAPRT, ASB13, TERF2IP, SIRT5, TLE6, MICU1, ROR2, BFSP1, HAL, SEC31A, ITIH1, SKIC3, PADI3, EEA1, GNB5, ITPRID1, RMND1, KCTD18, RECQL, ALKBH2, FBXL8, CCDC33,
FCRLA, SYNE4, NCAPH2, DCUN1D3, DENR, KIN, RNF144A, PCDHB16, RRAGA, YRDC, ARMH3, KLHL1, NOL8, ARMCX5, PSMF1, LIFR, ZCCHC8, CIMAP1D, NIFK, SLC4A10, PRPF8, HOXC10, EGLN2, ACOT4, COQ5,
PPP3R2, SAA1, SOX21, WNT1, SIAH3, DDX28, DCAF17, TFDP2, MRPL53, ELOC, DHX38, MYF6, TNFSF12, INCA1, C12orf42, FDXACB1, REM1, HDLBP, KIF3B, PGAP4, MTUS2, KLC2, RNF208, HERC2, RNF216,
FAM149B1, PTCD3, CCKAR, CSRP3, PAGR1, PIK3C2A, TMEM202, NKAIN1, NKRF, BCAT2, TAF1B, TMEM102, LOC152586, SPOCK1, OLR1, FSHB, SAP30L, PLK1, FZD9, AUNIP, MUCL3, KLHL31, MRPL12, FNDC10, RNF126,
CLTA, CAMSAP1, SLC25A53, MFSD8, L2HGDH, RNF222, DOK4, SH2D3C, CDK2AP1, GPR21, RALGAPA2, PRICKLE3, GPR152, SLC7A14, LEFTY1, CBFA2T2, OFD1, SLC30A10, TRIM16, DCLK1, GUK1, LRRN4CL, ZZZ3, ABCD2, DECR2,
ZFYVE19, ADPGK, SUSD5, TMEM151B, NDUFB3, NLRP10, IP6K3, EHBP1, ACOT9, LAMB3, BAMBI, HIF1AN, MON1A, NOAZFP, KLB, ADAT1, CLN8, MINDY2, ZP2, SHROOM2, MAPK6, GNAZ, TEPSIN, FEM1A, GJA3,
OR1S1, FNBP4, PDZK1, KIF17, MEGF10, MMP23B, XK, RBCK1, SPRTN, HSPB6, TIPIN, TTC39B, NVL, SLC9A6, TMED5, ASTE1, GLIS2, RNF40, SCRG1, YEATS4, INPP5E, ARHGEF37, SVIP, NDUFA5, GREM2,
TXNL4A, MIEN1, POM121L2, ANKRD46, SOCS5, PIGO, NKIRAS1, PSMD7, NAPG, LRBA, DEPP1, FKBP7, PRR14L, SPNS3, RTF2, LRRC49, SPEM1, PGAP6, SLC25A30, SCNN1B, MRPS18B, FSTL3, TXNDC15, FNIP2, PELP1,
TMEM135, ANKRD49, MRPL45, COPS8, USP8, METTL6, POLR1C, TRMT5, CWF19L2, THEM6, DHPS, OSBP, PCDHB12, HCN1, HAGH, ACKR1, ZFC3H1, FAM47A, HMGCLL1, JAML, TMEM114, ST6GALNAC1, NSL1, SAMD10, ZNF18,
TMEM88, EFNA3, CREBL2, FOXI2, PRMT9, ADRA1A, IRGQ, PHOSPHO1, LRRC27, HNRNPH2, TMEM128, PHF21A, OR1J1, MTMR12, ANAPC1, LLPH, HAPSTR1, TRPA1, CAPN3, NUBP1, RBFA, MRPL20, WDR41, MYSM1, BCL7B,
TIMM9, XKR7, TMCO6, C9orf50, FITM2, PXN, PLEKHO2, GLYCTK, SCMH1, HOXC5, PCP2, SNAP91, SLC36A4, NRCAM, IL17F, CLEC12B, PTPN23, FSD2, FBXO27, TYW3, H1-3, RANBP17, SMAD9, RASSF5, WASHC5,
SCEL, MPZ, CNKSR2, PWWP3B, SAXO5, EFR3A, LRIF1, TRAF3IP3, ECE1, CRKL, UGT2B10, KRT1, CCDC159, ZDHHC8, TRIM25, MYADML2, TIGD5, PDRG1, RABGEF1, TMEM59L, SEPTIN6, SMC2, ST3GAL5, SNPH, ASIC1,
ARHGDIG, MYO5A, SLC29A2, FBXW5, CD40, ATP6V1B1, ME3, ZNF112, PXYLP1, NAA20, MRPS12, ACBD6, EBNA1BP2, OXSM, C19orf53, APOC4, FBXW9, ATP5MC1, USP49, DELE1, HOXB9, HDHD3, UBAP1, RAB4A, NMUR1,
IL27, C2CD3, AZIN2, LYPLA2, TBC1D10B, LRRC52, KLHL6, SLC9A4, MFSD2B, CHCHD7, BMPR1B, ETV3, UBR7, PLA2G2C, RRP12, PRSS45P, GZMH, UBQLN3, SLC9A8, GPR68, POC5, FAM78A, KATNB1, COLGALT2, TMEM143,
PLAC8L1, BCL7C, HOXA9, ZNF235, DYNC1I1, POGLUT1, RBMX2, FTO, DEPDC7, IRF9, CCDC87, MEF2B, BCL9L, ZNF526, STX8, PLEKHO1, ZNF383, SLC35B3, RIPK1, CBLB, SERPINA9, IARS2, NR6A1, HSF2, SLAMF6,
SPACA1, HSF1, METTL14, CYP2S1, DDX1, RBM38, DENND4B, EXTL2, ATXN3, RORC, TMEM253, TAS1R2, PIGC, RSRC1, CSNK1G2, DSC1, NDUFS4, DIS3L, ITGB6, SREBF2, GSX2, USP20, LRRC39, TMEM42, FAM171A2,
SMIM3, MAPK3, C1QL4, BCL6B, PSMD2, CPEB1, KCNJ11, TIMM50, HRAS, FAM199X, DNAJB4, RECQL4, NSUN5, KIF2B, CAND1, TCL1A, LETM1, SYNGR4, RUFY4, SI, RRN3, DDX59, PHTF1, TUSC2, SHKBP1,
ATP2A3, TAX1BP1, PARP16, SMIM1, PEX10, ZC4H2, ST6GALNAC6, CPSF3, DTX3L, MYBPH, KGD4, TUBD1, PAX4, MRGPRX2, CNTNAP4, SIRT1, TSC22D2, CD5, C3orf38, DNMBP, EXD1, OLFML2B, PDK3, ACOT1, SLC7A2,
VPS37B, JARID2, DNAJC12, BORCS6, SLC12A3, GTF2B, CACNG2, PRSS22, SCN1B, SNX18, COMMD5, DOCK9, DAZAP2, TMIE, ARHGAP9, TAOK3, NUDT17, C6orf47, ZBTB24, LIG1, ZNF654, COL19A1, PIEZO2, OMD, RNF170,
CIP2A, LSS, ART5, CLCN3, SDSL, EIF2B4, CIT, TNNT3, BABAM1, PTPN22, CDC26, MAPK14, TNFRSF12A
